Organism: Caenorhabditis elegans
Source: WormEnrichr library Coexpression Predicted GO Molecular Function 2018
Set type: genes predicted for the term from their co-expression with genes already linked to it

Genes (192):
abce-1, abhd-3.1, abhd-3.2, AC3.5, acaa-2, ace-2, acl-7, aco-2, acox-1.1, acox-1.2, acox-1.4, adk-1, ads-1, aldo-1, alh-1, alh-11, alh-12, alh-3, alh-6, amt-4, anmt-2, anmt-3, apy-1, aqp-7, aqp-8,
asb-2, asg-2, asp-1, asp-2, asp-3, asp-5, atad-3, azin-1, B0303.11, B0395.3, bca-2, bcat-1, best-14, C04E12.4, C14H10.3, C18B2.5, C26B9.5, C31H5.6, C45E5.1, cah-4, cept-1, coq-8, cpna-1, cpr-4, cpr-5,
cpz-2, cra-1, csq-1, ctsa-1.1, ctsa-2, ctsa-3.1, cyn-1, cyp-33C9, daf-22, daf-9, dhcr-24, dhgd-1, dhs-3, dnpp-1, dpyd-1, eat-6, ech-5, ech-7, eelo-2, eif-3.H, elo-1, elo-2, elo-3, elo-5, elo-6,
eppl-1, etfa-1, exc-15, F09E5.3, F32H5.1, F35C8.5, F56F10.1, fard-1, fars-1, fars-3, fat-4, fat-6, fce-1, fshr-1, fum-1, gba-1, gcp-2.1, gcst-1, ges-1, gldc-1, glt-1, gly-3, gly-5, gly-8, got-1.2,
got-2.2, gsnl-1, gst-36, gsy-1, gta-1, haao-1, haf-4, haf-6, haf-9, hmit-1.3, hpd-1, hpo-8, hyl-2, inx-15, inx-16, ipgm-1, ivd-1, K02F3.2, K07E3.4, K12H4.7, kat-1, kcc-1, kcc-2, kdin-1, lev-11,
ltah-1.2, mct-3, mdh-1, men-1, mop-25.1, mpc-1, mppa-1, mrp-3, mxl-3, nas-37, nduf-9, ndus-8, nhx-2, nhx-3, nhx-8, nkb-1, nkb-3, nstp-2, nuo-5, oatr-1, ola-1, pck-2, pcp-1, pcp-2, pcp-3,
pcp-4, pept-1, pgp-3, pmt-1, pmt-2, pph-5, prdh-1, qdpr-1, R07E3.1, rack-1, rhr-1, rps-3, slc-36.2, smd-1, spl-1, T04A8.7, T10F2.2, T16G12.1, tba-4, tdo-2, timm-23, tnt-2, trak-1, tufm-1, tufm-2,
ugt-12, ugt-16, ugt-17, ugt-21, ugt-58, upb-1, vha-11, vha-16, vha-4, vha-6, wars-1, Y16B4A.2, Y32F6A.4, Y70G10A.3, Y7A5A.1, ZC434.9, zipt-2.1

Gene set: intramolecular oxidoreductase activity, interconverting aldoses and ketoses (GO:0016861)
